Organism: Homo sapiens
Source: Enrichr library Rummagene kinases
Set type: gene sets mined from supplementary tables of open-access papers
Resource: https://rummagene.com/

Genes (34):
- ABCB4 (ATP binding cassette subfamily B member 4)
- ALDH1L2 (aldehyde dehydrogenase 1 family member L2)
- ANGPTL7 (angiopoietin like 7)
- ATP2B4 (ATPase plasma membrane Ca2+ transporting 4)
- BTLA (B and T lymphocyte associated)
- CD27 (CD27 molecule)
- CDH24 (cadherin 24)
- CORO7 (coronin 7)
- DCBLD2 (discoidin, CUB and LCCL domain containing 2)
- DOK3 (docking protein 3)
- EBF1 (EBF transcription factor 1)
- FIBIN (fin bud initiation factor homolog)
- FPR1 (formyl peptide receptor 1)
- GPRIN1 (G protein regulated inducer of neurite outgrowth 1)
- LILRA1 (leukocyte immunoglobulin like receptor A1)
- LILRA2 (leukocyte immunoglobulin like receptor A2)
- LILRA3 (leukocyte immunoglobulin like receptor A3)
- LILRA4 (leukocyte immunoglobulin like receptor A4)
- LILRA6 (leukocyte immunoglobulin like receptor A6)
- LILRB1 (leukocyte immunoglobulin like receptor B1)
- LILRB2 (leukocyte immunoglobulin like receptor B2)
- LILRB5 (leukocyte immunoglobulin like receptor B5)
- NME8 (NME/NM23 family member 8)
- POLR3D (RNA polymerase III subunit D)
- PRICKLE1 (prickle planar cell polarity protein 1)
- PTP4A3 (protein tyrosine phosphatase 4A3)
- PYGM (glycogen phosphorylase, muscle associated)
- RHOH (ras homolog family member H)
- SBSPON (somatomedin B and thrombospondin type 1 domain containing)
- SELPLG (selectin P ligand)
- SH3BGRL3 (SH3 domain binding glutamate rich protein like 3)
- SLC2A14 (solute carrier family 2 member 14)
- SLC2A3 (solute carrier family 2 member 3)
- STK10 (serine/threonine kinase 10)

Set: PMC10363146-41598 2023 38681 MOESM1 ESM.pdf-447-DAPK3 DAPK3
Study: PMC10363146
